# vitamin E binding

Organism: Canis lupus familiaris
Source: Gene Ontology annotations
Aspect: molecular function
Evidence codes: IBA biological aspect of ancestor; IEA electronic annotation

Binding to a vitamin E, tocopherol, which includes a series of eight structurally similar compounds. Alpha-tocopherol is the most active form in humans and is a powerful biological antioxidant.

Genes annotated directly (2):
- AFM (afamin): enables, IBA; IEA
- TTPA (alpha tocopherol transfer protein): enables, IBA; IEA

Identifier: GO:0008431
Synonyms: tocopherol binding
Parent terms: is a vitamin binding; is a heterocyclic compound binding
